Gene list: PMC3146606__F2
Species: Homo sapiens
Database: Harmonizome dataset PFOCR Pathway Figure Associations 2024
Description: PARP function in base excision repair and consequences of PARP inhibition (Pathway Figure Optical Character Recognition, )
Study: PMC3146606
Link: https://pfocr.wikipathways.org/figures/PMC3146606__F2.html
Set type: pathway
Association: protein-pathway associations extracted from figures in published literature
Measurement: association by literature curation

Genes (10):
ATM BRCA1 MRE11 PARG RAD50 RAD51 RAD52 RPA2 SSB XRCC1
